Organism: Homo sapiens
Source: DrugCentral

Targets (16):
- HDAC1 (histone deacetylase 1): inhibitor; mechanism of action; pKi 8.89; enzyme
- HDAC8 (histone deacetylase 8): pKi 6.76; enzyme
- KDM4E (lysine demethylase 4E): pIC50 4.85; enzyme
- LTA4H (leukotriene A4 hydrolase): pIC50 5.12; enzyme
- HDAC5 (histone deacetylase 5): pKi 7.48; enzyme
- HDAC10 (histone deacetylase 10): pKi 7.3; enzyme
- NCOR1 (nuclear receptor corepressor 1): pKi 7.92; transcription factor
- NCOR2 (nuclear receptor corepressor 2): pKi 8.7; transcription factor
- HDAC6 (histone deacetylase 6): inhibitor; mechanism of action; pKi 9; enzyme
- HDAC3 (histone deacetylase 3): inhibitor; mechanism of action; pKi 8.3; enzyme
- HDAC11 (histone deacetylase 11): pKi 7.89; enzyme
- HDAC9 (histone deacetylase 9): pKi 7.31; enzyme
- HDAC4 (histone deacetylase 4): pKi 7.8; enzyme
- HDAC2 (histone deacetylase 2): inhibitor; mechanism of action; pKi 8.8; enzyme
- BRD4 (bromodomain containing 4): pIC50 8; unclassified
- HDAC7 (histone deacetylase 7): pKi 6.89; enzyme

Compound: vorinostat
